lytic vacuole
Rattus norvegicus, Gene Ontology annotations

A vacuole that is maintained at an acidic pH and which contains degradative enzymes, including a wide variety of acid hydrolases.

Identifier: GO:0000323
Parent terms: is a vacuole
Child terms with annotated genes: lysosome (606); lytic vacuole membrane (326)
Aspect: cellular component
Further genes annotated only to more specific terms: 605
Evidence codes: IBA biological aspect of ancestor

Genes annotated directly (1):
- Uvrag (UV radiation resistance associated): is active in, IBA
